# early meiotic recombination nodule assembly

Organism: Drosophila melanogaster
Source: Gene Ontology annotations
Aspect: biological process
Evidence codes: IMP mutant phenotype

During meiosis, the aggregation, arrangement and bonding together of strand exchange proteins (recombinases) to form small, electron dense structures in association with meiotic chromosomes during leptotene and zygotene.

Genes annotated directly (1):
- mei-W68 (meiotic W68): involved in, IMP PMID:12702679

Identifier: GO:0042139
Parent terms: is a meiotic recombination nodule assembly
